# HP_ABNORMAL_SPERM_AXONEME_MORPHOLOGY

Organism: Homo sapiens
Source: MSigDB 2026.2.Hs, Human Phenotype Ontology

Abnormal sperm axoneme morphology. Abnormal structure of the sperm axonemal structure which consists of a ring of nine microtubular doublets and a central pair of microtubules, giving the classical 9+2 microtubular arrangement. The axoneme contains a central pair of microtubules (C1 and C2) that are connected by a bridge-like structure forming the central pair complex (CPC). Each of the nine outer doublets is composed of type A and B microtubules and connected by radial spokes to the CPC. [PMID:31781811]

Members (9):
AK7, CATIP, CFAP54, CFAP91, FSIP2, QRICH2, SPEF2, USP26, WDR19

Exact source: HP:0033524
